ZSCAN10 (zinc finger and SCAN domain containing 10)
Homo sapiens, ChEA3 tissue library, muscle

Content: genes co-expressed with the factor in samples of this tissue

Co-expressed genes (300):
PLPPR5, LTB, MCHR1, LIN28A, CYP26A1, NR0B1, SALL4, TLX1, SLC39A2, SALL3, PAX2, FERD3L, NEURL3, SP6, KCNQ2, SERPINB9, CNTNAP2, EPO, BARX1, NUAK2, RP11-438N5.4, KRTAP13-1, FAM163B, IL2RB, DPPA2,
RP11-313C15.2, TRAJ3, RP11-250H24.6, RP11-175I17.6, IGDCC3, CIAO2AP1, VN1R67P, FOXA3, CTD-3187F8.15, RP11-408I18.9, COX6B1P3, KIF5C, RP11-1036E20.7, TCERG1L, NUTF2P6, RP1-209B5.2, GAD1, RP11-57B24.2, LARP1P1, RP11-302K17.3, AKR1D1P1, SELENOV, FMO9P, RP11-109N23.1, MARK3P1,
TEX44, TTLL2, PRR35, BPIFA3, METTL15P3, URAD, MTCO3P42, C3orf22, TNN, HTR1E, ISM2, RP11-239C9.1, SLC32A1, GFRA3, AC024937.4, HIGD1AP16, TBCAP2, RP11-71C5.2, HOXB8, OR7A19P, BNIP3P9, ART2P, ATF3, ADARB2, HOXD12,
KIF26A, RP11-449H3.1, LEMD1, TTLL8, XXBAC-BPG181M17.5, ARF4P4, TUBB2B, WDR86, ADCY8, EFNA2, SLC47A1P1, RPL7L1P2, MAST1, RP1-224A6.8, RP11-456J20.1, RAB42P1, CYB5A, CDX2, GARIN6, RP11-467L13.4, SLC22A2, CELSR3, ASGR1, LHX8, FZD10,
RP11-697H9.5, KATNBL1P5, EFNA3, DUX4L20, DUX4L22, DUX4L23, DUX4L24, NUTM2F, GNG8, CTD-2518G19.1, RP11-556O9.4, NUTM2HP, RP11-115C21.4, CYLC2, ZDHHC22, RP11-403D15.1, ARSF, BAIAP3, YRDCP2, CCNB1IP1P1, FOXP4, CEBPE, TRIM71, TBXT, SULT1C4,
ESPN, RP11-1109M24.7, ARF1P2, SSC4D, RP11-416A17.1, FCGR1CP, RP11-4K3__A.3, ABCA4, EVX2, SPHAR, KDM2B, IGKV1OR2-1, OR6V1, GULP1, ZC2HC1B, RP11-236P24.1, CCNB1IP1, PHF21B, TVP23C-CDRT4, RP11-357G3.1, TREML1, REN, PHB1P13, ASIC2, THSD7B,
LIN28B, LPO, RP11-1042B17.4, PRAC1, BNIP3P25, TUBB8, HOXB13, RSPH10B2, SETP6, ELFN1, DSC2, LHX5, KDR, TVP23CP2, RP11-365D23.4, SYT2, TUBB3P1, RP11-169K17.2, PRR3, F2RL1, BHLHE23, RP11-603B24.1, PRTG, NR5A1, RP11-201O14.2,
PELI1, CICP5, KRTAP5-3, FCF1P1, GADD45G, RP4-620E11.4, LMX1B, PSD2, GZMM, RP11-757F18.3, TRPC7, CIR1P2, REM2, DHDH, NHLH2, AC018892.9, NPBWR1, HMX1, CABP2, NUDT19P3, DRAXIN, CXCR4, TEKT3, TEDDM1, EVX1,
ZIC3, GCM2, RCOR2, FREM1, LDHAL6FP, RPEP3, LAMC3, TCP11X1, ARR3, FOXI3, RP11-162G10.1, SNRPGP5, DNAH17, LHX1, TNFSF15, PKNOX1, RP11-567O18.1, HS3ST1, NDUFB8P1, IGLON5, DUSP8, LINGO2, TLE3, CRYBB2, TRIML2,
GALNT8, BIK, RP11-119H12.3, AC018512.1, INAVA, HOXA1, SLC2A1, TBC1D3I, UNC5A, RPL36AP48, TEX19, KRTAP10-7, SUMO2P16, CLXN, TPTE2P6, ZNF516, IL23R, SLC5A4, GTF2IRD1, TERF1, FEV, SLC5A8, FMR1NB, TARM1, GABRD,
KLC3, ATP2B3, MAS1, GOLGA6L3P, AL590235.1, CRYBA4, TUBB8P7, HILPDA, NLRP7, HTR3C, AC009014.3, RPL21P32, TMEM95, DLL3, DISP3, LYN, TNFRSF9, SH2D4B, DDIT4, DNMT3B, ALOXE3, RP11-75A9.3, EVPLL, RAB20, ENTPD3,
ATP12A, NHLH1, USP26, HCG4P8, WBP1LP7, TCF3P1, OC90, GUCY1B2, PABPC1L2B, NYAP1, ZNF554, TFAP2C, LL0XNC01-16G2.1, FIGNL2, RP11-155N3.4, CRHBP, DMRTB1, H3-3B, PDZD4, RIPPLY1, OR7E35P, LGI3, MLNR, STAP2, C9orf57
